Organism: Caenorhabditis elegans
Source: Gene Ontology annotations
Aspect: biological process
Evidence codes: IMP mutant phenotype

Genes annotated directly (1):
- egl-4 (cGMP-dependent protein kinase;cGMP-dependent protein kinase egl-4): involved in, IMP (occurs in ASH) PMID:23874221

GO term: negative regulation of calcium-mediated signaling
Any process that stops, prevents, or reduces the frequency, rate or extent of calcium-mediated signaling.
Identifier: GO:0050849
Synonyms: down regulation of calcium-mediated signaling; down-regulation of calcium-mediated signaling; downregulation of calcium-mediated signaling; negative regulation of calcium-mediated signalling
Parent terms: is a regulation of calcium-mediated signaling; is a negative regulation of intracellular signal transduction
Regulates: negatively regulates calcium-mediated signaling
